# CD20+ B cell, Brain

Organism: Mus musculus
Source: CellMarker 2.0
Tissue: Brain
Condition: normal

Marker genes (1):
- Ms4a1 (membrane-spanning 4-domains, subfamily A, member 1): experiment (PMID 34949812)

Papers: Benchmarking atlas-level data integration in single-cell genomics. Nature methods 2021 (PMID 34949812)
